# ZNF182 (zinc finger protein 182)

Organism: Homo sapiens
Source: ChEA3 tissue library, cervix
Content: genes co-expressed with the factor in samples of this tissue

Co-expressed genes (300):
MED14, CHIC1, ZNF41, ELAPOR2, RBM3, VPS39, KLRC3, MSH3, NUP62CL, MYO1E, KLRC2, CHST10, RFX7, SPIN2A, PHKA1, PICALM, KLRC4, SLC41A3, DND1P1, PHF14, WDR45, EFL1, PHF8, PGAM1P7, PRMT3,
GAD1, RRAGB, USP11, ACTR8, GLCE, CTC-448F2.6, MTHFD1L, INO80, STAT5B, SMYD2, SYTL4, TFRC, SIN3A, ZFR, RNF121, KCNJ5-AS1, CYB5B, CDAN1, SLC27A2, KCNK15, TMEM185A, CCNJ, KRT20, SPIRE1, CRIM1,
SCAF8, SPIN3, CH17-258A22.4, AHCTF1, SMOX, DDX31, SF3B3, PARN, KRT12, LPIN2, SMC1A, UTP20, HACD3, KRABD4, NPM1P9, DMKN, RYR2, FAM156A, JADE3, FLNB, SPIN2B, MTUS1, HEATR1, USP9X, TRIM27,
DHX9, ENTREP1, RCOR2, GPAM, ZNF740, HEATR6, CH17-431G21.1, TXNRD3, KLRC4-KLRK1, IQGAP1, GABARAPL1, IREB2, AP4E1, KLHDC2, GPR135, SDHAP3, MGA, VCL, ATAD2, SLC46A1, TUBGCP5, MMP21, BMP5, VAPA, SLC1A1,
THSD4, KRT40, KIAA0753, HECTD1, FAN1, GRIPAP1, RP11-508N12.3, GREB1L, ABCA3, FBXL4, TRPC4AP, SEMA6D, XPO6, SPG11, CENPV, RP11-448K10.1, AC005042.2, OSBP2, UTP25, SPICE1, QSER1, LRRC37A4P, ACTR5, DMD, KANSL3,
YWHABP2, TENT4A, TNPO1, CSGALNACT1, CYP21A1P, ZDHHC17, NCR3LG1, NPIPB9, SETX, RNF216, INTS7, RP11-119H12.4, GSDME, ZNF607, GOLGA8K, DERL1, KIF7, YY1P1, RAB11FIP1P1, RPSAP13, MFF, FANCI, RP11-290L1.4, MTRR, SUN1,
AC138969.4, LDHAL6B, RP11-445O16.2, TUBG2, COL4A6, KLRC1, WDR3, TAF2, MTHFD1P1, COL4A5, CPT1A, KDM3A, RP11-75A9.3, NIPA1, RP11-958N24.2, TNPO1P1, ANKRD61, INTS4, RHPN2, SPATA12, RPS6KA3, ARMCX6, APEX2, SULT4A1, NAA40,
CPNE7, MINPP1, PARP6, HSFX1, SMG1P3, MARCHF6, VN2R10P, PPP1R3F, TP53BP1, SLC9A8, TANC1, CRTC3, TLCD5, EZH1, PDK4, RP11-227D13.2, ICE1, MDN1, RP11-277P12.6, SLTM, TAS2R30, HUWE1, SLC6A15, NAP1L1, MRTFB,
POLA1, AFG2B, ZNF770, EEF1A1P3, ZNF106, CASK, STAMBPL1, NUSAP1, SCAND3P1, OSMR, OTUD5, UROS, CUZD1, TTI1, ACTR3B, CNNM1, TAS2R14, MID1IP1, SHTN1, TAS2R31, RPS2P25, ATAD1, SLC8B1, DCLRE1A, TMPRSS3,
TXNRD1, BRCC3P1, TOPBP1, HNRNPR, RP11-22B10.3, ANKRD18A, AL121578.5, CAP2P1, TEX36, DERL3, AKAP10, DIS3L, ZNF84, EIF4G3, ANGEL1, ALMS1, RNF139, TAS2R19, CTTN, TATDN2P2, CCZ1, UBQLN2, PDCD11, SLC6A8, DHX36,
TVP23C-CDRT4, RDH10, BTRC, UBR1, RBM12, AC243945.1, MAP6D1, WDR5, MUC16, RIF1, ALDH18A1, SMG1P5, CCDC14, MANSC4, DPY19L1, TRIM15, PUM2, ARHGEF4, HERC2P9, USH2A, SETP12, SIM2, AC013444.1, PIP4P1, SMG1P2,
AKAP12, ENO2, CPSF7, WFDC13, NAT10, KDM6A, NUDT16, NPEPPS, CPLANE1, TRIM10, KHNYN, FAAH2, ALX1, NT5C2, CTD-2270N23.1, CD46, SLC27A3, TRIM54, RP11-564D11.3, YIPF6, PAPOLB, MAP2K5, RP11-343C2.10, DDI2, GOLGA8A
